Organism: Homo sapiens
Source: miEAA, miRTarBase mature

microRNAs (1):
- hsa-miR-124-3p

microRNA set: MVP
